# Hypoplasia of nipple

Organism: Homo sapiens
Source: Enrichr library DisGeNET
Set type: genes associated with a disease
Resource: https://www.disgenet.org

Genes (25):
- ANTXR1 (ANTXR cell adhesion molecule 1)
- CHRNG (cholinergic receptor nicotinic gamma subunit)
- EDA (ectodysplasin A)
- EDARADD (EDAR associated via death domain)
- GNE (glucosamine (UDP-N-acetyl)-2-epimerase/N-acetylmannosamine kinase)
- HDAC8 (histone deacetylase 8)
- IKBKG (inhibitor of nuclear factor kappa B kinase regulatory subunit gamma)
- KMT2A (lysine methyltransferase 2A)
- LMNA (lamin A/C)
- MEGF8 (multiple EGF like domains 8)
- NIPBL (NIPBL cohesin loading factor)
- PIGL (phosphatidylinositol glycan anchor biosynthesis class L)
- PORCN (porcupine O-acyltransferase)
- RAD21 (RAD21 cohesin complex component)
- SETBP1 (SET binding protein 1)
- SETD5 (SET domain containing 5)
- SMC1A (structural maintenance of chromosomes 1A)
- SMC3 (structural maintenance of chromosomes 3)
- TBX3 (T-box transcription factor 3)
- TP63 (tumor protein p63)
- TUBB (tubulin beta class I)
- TWIST2 (twist family bHLH transcription factor 2)
- UBR1 (ubiquitin protein ligase E3 component n-recognin 1)
- WNT7A (Wnt family member 7A)
- ZMPSTE24 (zinc metallopeptidase STE24)
